craniosynostosis 7
Xenopus tropicalis, Alliance of Genome Resources disease annotations

A craniosynostosis characterized by skull deformity and the inability of the skull's growth to keep up with the developing brain that has material basis in a weakly penetrant heterozygous mutation in the SMAD6 gene on chromosome 15q22, typically with the risk allele of a common variant near the BMP2 gene on chromosome 20p12, resulting in potential intracranial pressure elevation.

Identifier: DOID:0060912
Synonyms: craniosynostosis 7, digenic; CRS7; CRS7, DIGENIC
Parent terms: is a digenic disease; is a craniosynostosis
Evidence codes: IEA electronic annotation

Associated genes (1):
- smad6 (SMAD family member 6): implicated via orthology, IEA based on SMAD6 (Hsa)
